Organism: Homo sapiens
Source: DSigDB
Evidence: text mining of abstracts

Genes named with it (34):
- PTGS1 (prostaglandin-endoperoxide synthase 1): PMID 22466368, 20693391, 20693391, 24375908, 20444882, 23250922
- PRRT2 (proline rich transmembrane protein 2): PMID 23700395, 21857090, 23380421, 20599786, 24412532, 22713544
- RHO (rhodopsin): PMID 23308209, 19834040, 20181788, 21489112, 23425693
- RNASEH2A (ribonuclease H2 subunit A): PMID 24246425, 22351769, 24866134, 22687535, 22687535, 22445541
- ADCY8 (adenylate cyclase 8): PMID 21050855, 20675917, 22951624, 24934258, 20432242
- DDR2 (discoidin domain receptor tyrosine kinase 2): PMID 22569116, 22427794, 23727635, 21050855, 22453982, 20442374
- POLD4 (DNA polymerase delta 4, accessory subunit): PMID 22110361, 23042912, 23380421, 22729280, 22129085, 20332633
- AURKB (aurora kinase B): PMID 24980981, 21297954, 21315000, 22232243, 20339915, 22903352
- MAPK3 (mitogen-activated protein kinase 3): PMID 23380421, 23711852, 22687535, 24404333, 20332633, 24116218
- IL13 (interleukin 13): PMID 21321322, 23744438, 24131540, 22729280, 21807818, 22086213
- KRIT1 (KRIT1 ankyrin repeat containing): PMID 22899079, 22428987, 24980981, 21048321, 21506119, 22128174
- PRDX2 (peroxiredoxin 2): PMID 24530239, 24792907, 20660281, 20332633, 24548611, 21232029
- MMEL1 (membrane metalloendopeptidase like 1): PMID 23398569, 24033315, 24033315, 23025479, 23025479, 20352156
- ATP8A2 (ATPase phospholipid transporting 8A2): PMID 21857090, 22323590, 23007928, 23637138, 24948292, 20843480
- INS (insulin): PMID 21199670, 24060503, 24467442, 22951624, 22304689, 22576624
- SPARC (secreted protein acidic and cysteine rich): PMID 20798507, 21506119, 23913588, 23909816, 21388679, 24120238
- CASP1 (caspase 1): PMID 21320026, 21833768, 23698058, 22683427, 22906632, 22166834
- CHUK (component of inhibitor of nuclear factor kappa B kinase complex): PMID 23711852, 23711852, 23711852, 24877691, 20937835
- TNF (tumor necrosis factor): PMID 21321322, 24682420, 23828310, 23828310, 24500009, 20100031
- IRF6 (interferon regulatory factor 6): PMID 20808808, 21034865, 24688025, 22996386, 20937835, 24624888
- F9 (coagulation factor IX): PMID 23398569, 24835672, 24033315, 23909816, 24120238, 22453982
- CSF2 (colony stimulating factor 2): PMID 20802406, 20802406, 20802406, 23117452, 20979834, 21142820
- WDTC1 (WD and tetratricopeptide repeats 1): PMID 23425969, 21406263, 20519126, 24152848, 21526204
- IL4 (interleukin 4): PMID 20943043, 23117452, 20979834, 22729280, 20354949, 23494816
- ALOX5 (arachidonate 5-lipoxygenase): PMID 21236358, 19834040, 24905297, 24905297, 24530239, 21482803
- IL6 (interleukin 6): PMID 22351769, 22281010, 22281010, 20808808, 23846481, 21320026
- EPHB2 (EPH receptor B2): PMID 20211724, 20102206, 22129085, 19653191, 24548611, 24116218
- CASP3 (caspase 3): PMID 24055036, 21857090, 23025479, 23659060, 21489112, 23306356
- EDN1 (endothelin 1): PMID 23308209, 23049786, 24002328, 23959559, 23959559
- ABCA1 (ATP binding cassette subfamily A member 1): PMID 22110361, 22351769, 23380421, 23337371, 23711852, 22129085
- OPTN (optineurin): PMID 21745193, 23035530, 23846481, 22414480, 20100031, 20626232
- IL1B (interleukin 1 beta): PMID 20307638, 20307638, 20181788, 21034865, 20100031, 24056124
- TSLP (thymic stromal lymphopoietin): PMID 21833768, 22906632, 23744438, 21463955, 22086213, 21963452
- SLC25A20 (solute carrier family 25 member 20): PMID 23713348, 24195365, 20197642, 23457788, 20560324, 23171546

Compound: Calcimycin
